# maternal riboflavin deficiency

Organism: Homo sapiens
Source: GenCC gene-disease validity submissions

Genes (1):
- SLC52A1 (solute carrier family 52 member 1): limited (autosomal dominant, Ambry Genetics); moderate (autosomal dominant, ClinGen) PMID:18632736 PMID:20463145; supportive (autosomal dominant, Orphanet) PMID:17689999 PMID:21089064

Identifier: MONDO:0014013
